GO term: methylglyoxal metabolic process
Species: Bos taurus
Database: Gene Ontology annotations
Description: The chemical reactions and pathways involving methylglyoxal, CH3-CO-CHO, the aldehyde of pyruvic acid.
Identifier: GO:0009438
Synonyms: methylglyoxal metabolism
Parent terms: is a aldehyde metabolic process; is a ketone metabolic process
Child terms with annotated genes: methylglyoxal biosynthetic process (1); methylglyoxal catabolic process (5)
Aspect: biological process
Evidence codes: ISS sequence or structural similarity

Shown not to apply (1):
PARK7

Further genes annotated to more specific terms (6):
GATD1, HAGH, HAGHL, PARK7, PNKD, TPI1
